CALCIPOTRIENE-DOWN SARS-COV-2-UP-Cluster-1
Homo sapiens, Enrichr library Enrichr Users Contributed Lists 2020

Set type: gene lists contributed by users
Resource: https://maayanlab.cloud/Enrichr

Genes (12):
- BCL3 (BCL3 transcription coactivator)
- BHLHE40 (basic helix-loop-helix family member e40)
- BMP2 (bone morphogenetic protein 2)
- CITED2 (Cbp/p300 interacting transactivator with ED-rich tail 2)
- DUSP1 (dual specificity phosphatase 1)
- FSTL3 (follistatin like 3)
- ICAM1 (intercellular adhesion molecule 1)
- NFKBIA (NFKB inhibitor alpha)
- NUAK2 (NUAK family kinase 2)
- PPP1R15A (protein phosphatase 1 regulatory subunit 15A)
- RHOC (ras homolog family member C)
- TGM2 (transglutaminase 2)
